Disease: neurodevelopmental disorder with hypotonia and autistic features with or without hyperkinetic movements
Species: Homo sapiens
Database: GenCC gene-disease validity submissions
Identifier: MONDO:0032900

Genes (1):
- VAMP2 (vesicle associated membrane protein 2): moderate (autosomal dominant, Ambry Genetics); strong (autosomal dominant, Labcorp Genetics (formerly Invitae)) PMID:30929742 PMID:32336483; strong (autosomal dominant, G2P) PMID:30929742; strong (autosomal dominant, PanelApp Australia) PMID:30929742
